Compound: FENHARMANE
Species: Homo sapiens
Database: Probes & Drugs

Targets (7):
- GRIN2A (glutamate ionotropic receptor NMDA type subunit 2A): cellular pActivity 4.56
- GRIN2B (glutamate ionotropic receptor NMDA type subunit 2B): cellular pActivity 4.56
- GRIN2D (glutamate ionotropic receptor NMDA type subunit 2D): cellular pActivity 4.56
- GRIN3A (glutamate ionotropic receptor NMDA type subunit 3A): cellular pActivity 4.56
- GRIN1 (glutamate ionotropic receptor NMDA type subunit 1): cellular pActivity 4.56
- GRIN2C (glutamate ionotropic receptor NMDA type subunit 2C): cellular pActivity 4.56
- GRIN3B (glutamate ionotropic receptor NMDA type subunit 3B): cellular pActivity 4.56
